# citalopram

Organism: Homo sapiens
Source: DSigDB
Evidence: ChEMBL activity

Targets (1):
- EHMT2 (euchromatic histone lysine methyltransferase 2): Potency 70794.6 nM
